intestine (part 6 of 7)
Caenorhabditis elegans, Alliance of Genome Resources curated wild-type expression

A chain of very large cuboidal cells forming a wide central lumen in which food arrives from the posterior pharynx, is digested, and from which waste products proceed to the rectum.  Intestinal rings form in groups of two and four cells surrounding the common lumen; thus the epithelium is only one cell deep at any point, with neighboring cells firmly secured to their neighbors by apical adherens junctions.  These cells have very large nuclei and many large vacuoles, yolk granules, and other inclusions; the latter increase in number and electron density as the animal ages.

Identifier: WBbt:0005772
Parent terms: is a organ; part of digestive tract; part of alimentary system
Child terms with annotated genes: intestinal lumen (1); intestinal cell (220)

Genes expressed here, continued:
- rev-1: (Nematoda Life Stage, in situ reporter) PMID:16480708
- rfc-2: (Nematoda Life Stage, in situ reporter) PMID:15338614
- rfgp-2: (Nematoda Life Stage, in situ reporter) PMID:15338614
- rfip-1: (Nematoda Life Stage, in situ reporter) PMID:26539892
- rfl-1 (NEDD8-activating enzyme E1 catalytic subunit): (Nematoda Life Stage, in situ reporter) PMID:15338614; (Nematoda Life Stage, in situ reporter) PMID:19528325
- rft-2: (adult Ce, in situ reporter) PMID:25963255
- rga-6: (Nematoda Life Stage, in situ reporter) PMID:15338614
- rgba-1: (Nematoda Life Stage, in situ reporter) PMID:29120414
- rgr-1: (Nematoda Life Stage, in situ reporter) PMID:15338614
- rgs-8.1: (L3 larva Ce, in situ reporter) PMID:29301909
- rgs-9: (Nematoda Life Stage, in situ reporter) PMID:15338614
- rheb-1: (all stages Ce, in situ reporter) PMID:29515755
- rhr-1: (Nematoda Life Stage, in situ reporter) PMID:15338614
- rhy-1: (Nematoda Life Stage, in situ reporter) PMID:16980385
- ric-19: (Nematoda Life Stage, in situ reporter) PMID:26291158
- rict-1: (Nematoda Life Stage, in situ reporter) PMID:19260765; (Nematoda Life Stage, in situ reporter) PMID:19240135
- rig-4: (Nematoda Life Stage, in situ reporter) PMID:19341471
- rig-5: (Nematoda Life Stage, in situ reporter) PMID:19341471
- riok-3: (Nematoda Life Stage, in situ reporter) PMID:15338614
- rips-1: (all stages Ce, in situ reporter) PMID:36209095; (Nematoda Life Stage, in situ reporter) PMID:15987632; 1 more
- rle-1: (Nematoda Life Stage, expression assay) PMID:35819231
- rme-1 (Dynamin-type G domain-containing protein): (Nematoda Life Stage, western) PMID:11389442; (Nematoda Life Stage, immunohistochemistry) PMID:11389442
- rme-6: (Nematoda Life Stage, in situ reporter) PMID:15895077
- rml-1: (Nematoda Life Stage, in situ reporter) PMID:21611156; (Nematoda Life Stage, in situ reporter) PMID:15338614
- rnf-145: (Nematoda Life Stage, in situ reporter) PMID:15338614
- rnr-1: (Nematoda Life Stage, in situ reporter) PMID:15338614
- rnr-2: (Nematoda Life Stage, in situ reporter) PMID:15338614
- rnst-2: (Nematoda Life Stage, in situ reporter) PMID:30102152
- rnt-1: (Nematoda Life Stage, in situ reporter) PMID:15338614; (Nematoda Life Stage, in situ reporter) PMID:11756550; 1 more
- rom-1: (Nematoda Life Stage, in situ reporter) PMID:15338614
- rop-1: (Nematoda Life Stage, in situ reporter) PMID:17244357
- rpa-2: (Nematoda Life Stage, in situ reporter) PMID:17244357
- rpb-2: (Nematoda Life Stage, in situ reporter) PMID:15338614
- rpia-1: (Nematoda Life Stage, in situ reporter) PMID:7581455; (Nematoda Life Stage, in situ reporter) PMID:15338614
- rpl-10L: (Nematoda Life Stage, in situ reporter) PMID:15338614; (Nematoda Life Stage, in situ reporter) PMID:11997343
- rpl-11.2: (Nematoda Life Stage, RNA in situ) PMID:15687263; (Nematoda Life Stage, in situ reporter) PMID:15338614
- rpl-12: (Nematoda Life Stage, in situ reporter) PMID:15338614
- rpl-17: (Nematoda Life Stage, in situ reporter) PMID:15338614
- rpl-23: (Nematoda Life Stage, in situ reporter) PMID:15338614
- rpl-24: (Nematoda Life Stage, in situ reporter) PMID:15338614
- rpl-28: (Nematoda Life Stage, in situ reporter) PMID:15338614
- rpl-31: (Nematoda Life Stage, in situ reporter) PMID:15338614
- rpl-32: (Nematoda Life Stage, in situ reporter) PMID:15338614
- rpl-34: (Nematoda Life Stage, in situ reporter) PMID:15338614
- rpl-5: (Nematoda Life Stage, in situ reporter) PMID:11997343
- rpl-7A: (Nematoda Life Stage, in situ reporter) PMID:15338614
- rpl-9: (Nematoda Life Stage, in situ reporter) PMID:15338614
- rplp-0: (Nematoda Life Stage, in situ reporter) PMID:15338614
- rplp-2.2: (Nematoda Life Stage, in situ reporter) PMID:11997343
- rpn-10: (Nematoda Life Stage, in situ reporter) PMID:26828939
- rpn-13: (Nematoda Life Stage, in situ reporter) PMID:17244357
- rpn-2: (Nematoda Life Stage, in situ reporter) PMID:15338614
- rpn-3: (Nematoda Life Stage, in situ reporter) PMID:15338614
- rpn-5: (Nematoda Life Stage, in situ reporter) PMID:15338614
- rpn-6.1 (putative 26S proteasome regulatory subunit rpn-6.1): (Nematoda Life Stage, in situ reporter) PMID:22922647
- rpn-7: (Nematoda Life Stage, in situ reporter) PMID:15338614; (Nematoda Life Stage, in situ reporter) PMID:26828939
- rpn-8 (26S proteasome non-ATPase regulatory subunit 7): (Nematoda Life Stage, in situ reporter) PMID:15338614
- rpn-9: (Nematoda Life Stage, in situ reporter) PMID:15338614
- rpoa-2: (Nematoda Life Stage, in situ reporter) PMID:15338614
- rpom-1 (DNA-directed RNA polymerase): (Nematoda Life Stage, in situ reporter) PMID:31217501
- rps-14: (Nematoda Life Stage, in situ reporter) PMID:15338614
- rps-15A: (Nematoda Life Stage, in situ reporter) PMID:15338614
- rps-17: (Nematoda Life Stage, in situ reporter) PMID:15338614
- rps-21: (Nematoda Life Stage, in situ reporter) PMID:15338614
- rps-23: (Nematoda Life Stage, in situ reporter) PMID:15338614
- rps-27: (Nematoda Life Stage, in situ reporter) PMID:15338614
- rps-4: (Nematoda Life Stage, in situ reporter) PMID:15338614
- rpsa-1: (Nematoda Life Stage, in situ reporter) PMID:15338614
- rpt-2: (Nematoda Life Stage, in situ reporter) PMID:15338614
- rpt-5: (Nematoda Life Stage, in situ reporter) PMID:15338614; (Nematoda Life Stage, in situ reporter) PMID:37767001
- rrf-3: (Nematoda Life Stage, in situ reporter) PMID:15338614
- rsd-2 (AF-9 ANC1 homology domain-containing protein;RSD-2 domain-containing protein): (Nematoda Life Stage, in situ reporter) PMID:18430922
- rsd-3: (Nematoda Life Stage, in situ reporter) PMID:27306325
- rsks-1: (Nematoda Life Stage, in situ reporter) PMID:31775035
- rsp-1: (Nematoda Life Stage, in situ reporter) PMID:8398155
- rsp-6: (Nematoda Life Stage, in situ reporter) PMID:11997343
- rsp-8: (Nematoda Life Stage, in situ reporter) PMID:15338614
- rtfo-1: (Nematoda Life Stage, in situ reporter) PMID:21611156; (Nematoda Life Stage, in situ reporter) PMID:15338614
- rund-1: (Nematoda Life Stage, in situ reporter) PMID:24698274; (Nematoda Life Stage, in situ reporter) PMID:15338614
- sacm-1L: (Nematoda Life Stage, in situ reporter) PMID:24058822
- sacy-1: (Nematoda Life Stage, in situ reporter) PMID:27153157
- sago-1: (Nematoda Life Stage, expression assay) PMID:36790166; (Nematoda Life Stage, in situ reporter) PMID:15338614
- sago-2: (Nematoda Life Stage, expression assay) PMID:36790166
- sahd-1: (Nematoda Life Stage, in situ reporter) PMID:15338614
- sams-3: (Nematoda Life Stage, in situ reporter) PMID:15338614
- sams-5: (Nematoda Life Stage, in situ reporter) PMID:15338614
- samt-1: (Nematoda Life Stage, in situ reporter) PMID:15338614
- sbp-1: (Nematoda Life Stage, in situ reporter) PMID:26430702; (Nematoda Life Stage, in situ reporter) PMID:12530969; 1 more
- sbsp-1: (Nematoda Life Stage, in situ reporter) PMID:24098140
- sca-1: (Nematoda Life Stage, in situ reporter) PMID:11559701
- scav-3: (Nematoda Life Stage, in situ reporter) PMID:15338614
- scd-1: (Nematoda Life Stage, in situ reporter) PMID:15338614
- scd-2: (Nematoda Life Stage, in situ reporter) PMID:15338614
- sdha-1: (Nematoda Life Stage, in situ reporter) PMID:15338614; (Nematoda Life Stage, in situ reporter) PMID:32240955
- sdhb-1: (Nematoda Life Stage, in situ reporter) PMID:15338614
- sdpn-1: (Nematoda Life Stage, in situ reporter) PMID:27630264; (Nematoda Life Stage, in situ reporter) PMID:11997343
- sdz-24: (Nematoda Life Stage, in situ reporter) PMID:28095464
- sea-1: (Nematoda Life Stage, in situ reporter) PMID:17244357
- sec-10: (Nematoda Life Stage, in situ reporter) PMID:25301900
- sec-24.1: (Nematoda Life Stage, in situ reporter) PMID:15338614
- sec-5: (Nematoda Life Stage, in situ reporter) PMID:15338614
- sec-6: (Nematoda Life Stage, in situ reporter) PMID:22389680
- sel-1: (Nematoda Life Stage, immunohistochemistry) PMID:9043078
- sel-10 (F-box/WD repeat-containing protein sel-10): (Nematoda Life Stage, in situ reporter) PMID:17626846
- sel-11: (Nematoda Life Stage, in situ reporter) PMID:36924492
- sel-2: (Nematoda Life Stage, in situ reporter) PMID:17215302
- sel-9 (Suppressor/enhancer of lin-12 protein 9): (Nematoda Life Stage, in situ reporter) PMID:15338614
- sem-5: (Nematoda Life Stage, in situ reporter) PMID:16495308
- sepa-1: (Nematoda Life Stage, in situ reporter) PMID:19167332
- ser-1 (G-protein coupled receptors family 1 profile domain-containing protein): (Nematoda Life Stage, in situ reporter) PMID:16291940
- ser-3: (Nematoda Life Stage, in situ reporter) PMID:15338614; (Nematoda Life Stage, in situ reporter) PMID:17021164
- ser-5 (G-protein coupled receptors family 1 profile domain-containing protein): (Nematoda Life Stage, in situ reporter) PMID:15338614
- ser-6: (Nematoda Life Stage, in situ reporter) PMID:22124329
- ser-7: (Nematoda Life Stage, in situ reporter) PMID:15338614
- serp-1.1: (Nematoda Life Stage, in situ reporter) PMID:15338614
- set-1: (Nematoda Life Stage, in situ reporter) PMID:15338614
- set-14: (Nematoda Life Stage, RNA in situ) PMID:29702639
- set-15: (Nematoda Life Stage, RNA in situ) PMID:29702639
- set-16: (Nematoda Life Stage, in situ reporter) PMID:15338614; (Nematoda Life Stage, RNA in situ) PMID:29702639
- set-17: (Nematoda Life Stage, RNA in situ) PMID:29702639
- set-2: (Nematoda Life Stage, RNA in situ) PMID:29702639; (Nematoda Life Stage, in situ reporter) PMID:17967446; 1 more
- set-25: (Nematoda Life Stage, RNA in situ) PMID:29702639
- set-26: (Nematoda Life Stage, RNA in situ) PMID:29702639
- set-29: (Nematoda Life Stage, RNA in situ) PMID:29702639
- set-3 (SET domain-containing protein 3): (Nematoda Life Stage, RNA in situ) PMID:29702639
- set-4: (Nematoda Life Stage, RNA in situ) PMID:29702639
- seu-1: (Nematoda Life Stage, in situ reporter) PMID:17716643
- sex-1: (Nematoda Life Stage, in situ reporter) PMID:17244357
- sft-4: (Nematoda Life Stage, in situ reporter) PMID:29643117; (Nematoda Life Stage, in situ reporter) PMID:15338614; 2 more
- sftb-2: (Nematoda Life Stage, in situ reporter) PMID:15338614
- sgk-1: (Nematoda Life Stage, in situ reporter) PMID:15068796; (Nematoda Life Stage, in situ reporter) PMID:28542414; 1 more
- sgt-1: (Nematoda Life Stage, in situ reporter) PMID:15338614
- shc-1 (SHC-transforming protein homolog 1): (Nematoda Life Stage, in situ reporter) PMID:18832074; (Nematoda Life Stage, in situ reporter) PMID:18809575; 1 more
- shl-1: (Nematoda Life Stage, in situ reporter) PMID:16899454; (Nematoda Life Stage, in situ reporter) PMID:15338614
- shn-1: (Nematoda Life Stage, immunohistochemistry) PMID:15013747
- shw-3: (Nematoda Life Stage, in situ reporter) PMID:19387491
- siah-1: (Nematoda Life Stage, in situ reporter) PMID:15338614
- sid-2 (Systemic RNA interference defective protein 2): (Nematoda Life Stage, expression assay) PMID:35334227; (Nematoda Life Stage, in situ reporter) PMID:17563372
- sid-3: (Nematoda Life Stage, in situ reporter) PMID:22912399; (Nematoda Life Stage, in situ reporter) PMID:24098140
- sid-5: (Nematoda Life Stage, in situ reporter) PMID:22981770; (Nematoda Life Stage, immunohistochemistry) PMID:22981770
- sig-7 (Peptidyl-prolyl cis-trans isomerase sig-7): (Nematoda Life Stage, in situ reporter) PMID:17499272
- sin-3: (Nematoda Life Stage, in situ reporter) PMID:15338614
- sip-1: (Nematoda Life Stage, in situ reporter) PMID:31073019
- sir-2.2: (Nematoda Life Stage, in situ reporter) PMID:15338614
- skat-1: (Nematoda Life Stage, in situ reporter) PMID:24204312
- skn-1: (Nematoda Life Stage, expression assay) PMID:18358814; (Nematoda Life Stage, in situ reporter) PMID:17538612; 2 more
- sknr-1: (Nematoda Life Stage, in situ reporter) PMID:15338614
- skr-1: (Nematoda Life Stage, in situ reporter) PMID:27776126
- skr-10: (Nematoda Life Stage, in situ reporter) PMID:11864566
- skr-12: (Nematoda Life Stage, in situ reporter) PMID:29301909
- skr-2: (Nematoda Life Stage, in situ reporter) PMID:11864566
- skr-3: (Nematoda Life Stage, in situ reporter) PMID:11864566
- skr-4: (Nematoda Life Stage, in situ reporter) PMID:11864566
- skr-5: (Nematoda Life Stage, in situ reporter) PMID:21673654; (Nematoda Life Stage, in situ reporter) PMID:32193347
- skr-8: (Nematoda Life Stage, in situ reporter) PMID:11864566
- skr-9: (Nematoda Life Stage, in situ reporter) PMID:11864566
- slc-17.2: (Nematoda Life Stage, in situ reporter) PMID:15338614
- slc-17.3 (putative transporter slc-17.3): (Nematoda Life Stage, in situ reporter) PMID:15338614
- slc-25A18.1: (Nematoda Life Stage, in situ reporter) PMID:15338614
- slc-25A37: (Nematoda Life Stage, in situ reporter) PMID:15338614
- slc-25A42: (Nematoda Life Stage, in situ reporter) PMID:15338614
- slc-36.1: (Nematoda Life Stage, in situ reporter) PMID:15338614; (Nematoda Life Stage, expression assay) PMID:31235480
- slc-46A: (Nematoda Life Stage, in situ reporter) PMID:17244357
- slc-5A12: (Nematoda Life Stage, in situ reporter) PMID:15338614
- slcf-1: (Nematoda Life Stage, in situ reporter) PMID:21040400
- sli-1: (Nematoda Life Stage, in situ reporter) PMID:23271977
- slr-2: (Nematoda Life Stage, in situ reporter) PMID:18437219
- sma-1: (Nematoda Life Stage, RNA in situ) PMID:9570773; (embryo Ce, expression assay) PMID:34242576; 3 more
- sma-10: (Nematoda Life Stage, in situ reporter) PMID:15338614; (Nematoda Life Stage, in situ reporter) PMID:23312285; 1 more
- sma-3: (Nematoda Life Stage, in situ reporter) PMID:12397107; (Nematoda Life Stage, in situ reporter) PMID:16000380; 1 more
- sma-4: (Nematoda Life Stage, in situ reporter) PMID:17244357
- sma-5: (Nematoda Life Stage, in situ reporter) PMID:27733627; (Nematoda Life Stage, in situ reporter) PMID:15944183
- sma-6: (Nematoda Life Stage, RNA in situ) PMID:10611331; (Nematoda Life Stage, in situ reporter) PMID:11784045; 1 more
- sma-9: (L2 larva Ce, in situ reporter) PMID:22901814; (Nematoda Life Stage, in situ reporter) PMID:14627718
- smc-4: (Nematoda Life Stage, in situ reporter) PMID:15338614
- smd-1: (Nematoda Life Stage, in situ reporter) PMID:15449707
- smf-1 (NRAMP-like transporter smf-1): (Nematoda Life Stage, in situ reporter) PMID:19924247
- smf-3: (Nematoda Life Stage, in situ reporter) PMID:15338614; (Nematoda Life Stage, in situ reporter) PMID:19924247
- smg-6: (Nematoda Life Stage, in situ reporter) PMID:15338614
- smgl-1 (Neuroblastoma-amplified sequence): (Nematoda Life Stage, in situ reporter) PMID:15338614
- smi-1: (Nematoda Life Stage, in situ reporter) PMID:16964508
- smim-14: (Nematoda Life Stage, in situ reporter) PMID:24098140
- smk-1: (Nematoda Life Stage, immunohistochemistry) PMID:16530049; (Nematoda Life Stage, in situ reporter) PMID:16530049
- smn-1: (Nematoda Life Stage, in situ reporter) PMID:10545592
- smo-1 (Small ubiquitin-related modifier): (Nematoda Life Stage, in situ reporter) PMID:15338614
- smoc-1: (larva Ce, in situ reporter) PMID:30518528
- sna-3 (NADAR domain-containing protein): (Nematoda Life Stage, in situ reporter) PMID:15338614
- snap-29: (Nematoda Life Stage, in situ reporter) PMID:25419848; (Nematoda Life Stage, in situ reporter) PMID:21545795
- snf-5: (Nematoda Life Stage, in situ reporter) PMID:15338614
- snpc-4: (Nematoda Life Stage, in situ reporter) PMID:21177963
- snr-5: (Nematoda Life Stage, in situ reporter) PMID:15338614
- snrp-200: (Nematoda Life Stage, in situ reporter) PMID:11997343
- snt-2: (Nematoda Life Stage, in situ reporter) PMID:23583549
- snt-4: (Nematoda Life Stage, in situ reporter) PMID:15338614
- snx-1: (Nematoda Life Stage, in situ reporter) PMID:15338614; (Nematoda Life Stage, in situ reporter) PMID:20133524; 1 more
- soap-1: (Nematoda Life Stage, in situ reporter) PMID:15338614
- soc-2: (Nematoda Life Stage, in situ reporter) PMID:15338614
- sod-3: (Nematoda Life Stage, in situ reporter) PMID:23312285; (Nematoda Life Stage, in situ reporter) PMID:26430702; 1 more
- sod-4: (Nematoda Life Stage, in situ reporter) PMID:15338614
- somi-1 (Zinc finger protein somi-1): (Nematoda Life Stage, in situ reporter) PMID:21979920
- sox-3: (Nematoda Life Stage, in situ reporter) PMID:15338614
- spas-1: (L4 larva Ce, in situ reporter) PMID:32550364; (Nematoda Life Stage, RNA in situ) PMID:17531954
- spc-1: (Nematoda Life Stage, immunohistochemistry) PMID:11994313
- spe-21: (Nematoda Life Stage, in situ reporter) PMID:17244357
- sphk-1: (Nematoda Life Stage, in situ reporter) PMID:23223309; (Nematoda Life Stage, in situ reporter) PMID:22588719
- spin-1: (Nematoda Life Stage, in situ reporter) PMID:15338614
- spin-3: (Nematoda Life Stage, in situ reporter) PMID:28108553
- spk-1: (Nematoda Life Stage, in situ reporter) PMID:15338614
- spl-1: (Nematoda Life Stage, in situ reporter) PMID:12682045
- spot-1: (Nematoda Life Stage, in situ reporter) PMID:15338614
- spp-1: (Nematoda Life Stage, in situ reporter) PMID:17526726
- spp-10: (Nematoda Life Stage, in situ reporter) PMID:15338614
- spp-3: (Nematoda Life Stage, in situ reporter) PMID:22677064
- spp-5 (Saposin B-type domain-containing protein): (3-fold embryo Ce, expression assay) PMID:38869752; (L3 larva Ce, expression assay) PMID:38869752; 5 more
- spp-7: (Nematoda Life Stage, in situ reporter) PMID:17526726
- spp-8: (Nematoda Life Stage, expression assay) PMID:32694663
- spp-9: (larva Ce, in situ reporter) PMID:32770079; (adult Ce, in situ reporter) PMID:32770079
- spsb-1: (Nematoda Life Stage, in situ reporter) PMID:24098140
- spsb-2: (Nematoda Life Stage, in situ reporter) PMID:24098140
- spt-16 (FACT complex subunit spt-16): (Nematoda Life Stage, immunohistochemistry) PMID:30078731
- spt-5: (Nematoda Life Stage, in situ reporter) PMID:15338614
- sptf-2: (Nematoda Life Stage, in situ reporter) PMID:17244357
- sptf-3: (Nematoda Life Stage, in situ reporter) PMID:17244357; (Nematoda Life Stage, in situ reporter) PMID:16777607
- sptl-1 (Serine palmitoyltransferase 1): (all stages Ce, in situ reporter) PMID:31138658
- sqst-1: (Nematoda Life Stage, in situ reporter) PMID:25126725; (Nematoda Life Stage, in situ reporter) PMID:15338614
- sqv-2: (Nematoda Life Stage, in situ reporter) PMID:15987734
- sqv-4 (UDP-glucose 6-dehydrogenase): (Nematoda Life Stage, in situ reporter) PMID:12391315
- sqv-7: (Nematoda Life Stage, in situ reporter) PMID:15338614
- sra-10: (Nematoda Life Stage, in situ reporter) PMID:15338614
- sra-11 (Serpentine receptor class alpha-11): (Nematoda Life Stage, in situ reporter) PMID:15338614
- sra-14: (Nematoda Life Stage, in situ reporter) PMID:15338614
- sra-23: (Nematoda Life Stage, in situ reporter) PMID:15338614
- sra-25 (Serpentine receptor class alpha-25): (Nematoda Life Stage, in situ reporter) PMID:15338614
- sra-28: (Nematoda Life Stage, in situ reporter) PMID:15338614
- sra-29: (Nematoda Life Stage, in situ reporter) PMID:15338614
- sra-36: (Nematoda Life Stage, in situ reporter) PMID:15338614
- sra-39: (Nematoda Life Stage, in situ reporter) PMID:15338614
- sra-6: (Nematoda Life Stage, in situ reporter) PMID:33378642
- srab-10: (Nematoda Life Stage, in situ reporter) PMID:15338614
- srab-15: (Nematoda Life Stage, in situ reporter) PMID:15338614
- srab-23: (Nematoda Life Stage, in situ reporter) PMID:15338614
- srab-25: (Nematoda Life Stage, in situ reporter) PMID:15338614
- srab-3: (Nematoda Life Stage, in situ reporter) PMID:15338614
- srab-5: (Nematoda Life Stage, in situ reporter) PMID:15338614
- srab-7: (Nematoda Life Stage, in situ reporter) PMID:15338614
- srab-9: (Nematoda Life Stage, in situ reporter) PMID:15338614
- srb-10: (Nematoda Life Stage, in situ reporter) PMID:15338614
- srb-12: (Nematoda Life Stage, in situ reporter) PMID:15338614
- srb-13: (Nematoda Life Stage, in situ reporter) PMID:15338614
- srb-16: (Nematoda Life Stage, in situ reporter) PMID:15338614
- srb-17 (Serpentine receptor class beta-17): (Nematoda Life Stage, in situ reporter) PMID:29293491
- srb-3: (Nematoda Life Stage, in situ reporter) PMID:15338614
- srb-4: (Nematoda Life Stage, in situ reporter) PMID:15338614
- srb-7: (Nematoda Life Stage, in situ reporter) PMID:15338614; (Nematoda Life Stage, in situ reporter) PMID:29293491
- srb-8: (Nematoda Life Stage, in situ reporter) PMID:15338614
- srbc-52: (Nematoda Life Stage, in situ reporter) PMID:15338614
- srbc-58: (Nematoda Life Stage, in situ reporter) PMID:15338614
- srd-15: (Nematoda Life Stage, in situ reporter) PMID:29293491; (Nematoda Life Stage, in situ reporter) PMID:15338614
- srd-36: (Nematoda Life Stage, in situ reporter) PMID:15338614
- srd-39: (Nematoda Life Stage, in situ reporter) PMID:15338614
- sre-11: (Nematoda Life Stage, in situ reporter) PMID:15338614
- sre-12: (Nematoda Life Stage, in situ reporter) PMID:15338614
- sre-16 (Serpentine Receptor, class E (Epsilon)): (Nematoda Life Stage, in situ reporter) PMID:15338614
- sre-18: (Nematoda Life Stage, in situ reporter) PMID:15338614
- sre-21: (Nematoda Life Stage, in situ reporter) PMID:15338614
- sre-24 (Serpentine Receptor, class E (epsilon)): (Nematoda Life Stage, in situ reporter) PMID:15338614
- sre-25: (Nematoda Life Stage, in situ reporter) PMID:15338614
- sre-26: (Nematoda Life Stage, in situ reporter) PMID:15338614
- sre-27: (Nematoda Life Stage, in situ reporter) PMID:15338614
- sre-28: (Nematoda Life Stage, in situ reporter) PMID:15338614
- sre-29: (Nematoda Life Stage, in situ reporter) PMID:15338614
- sre-30: (Nematoda Life Stage, in situ reporter) PMID:15338614
- sre-31: (Nematoda Life Stage, in situ reporter) PMID:15338614
- sre-32: (Nematoda Life Stage, in situ reporter) PMID:15338614
- sre-4: (Nematoda Life Stage, in situ reporter) PMID:15338614
- sre-42: (Nematoda Life Stage, in situ reporter) PMID:15338614
- sre-43: (Nematoda Life Stage, in situ reporter) PMID:15338614
- sre-44: (Nematoda Life Stage, in situ reporter) PMID:15338614
- sre-49: (Nematoda Life Stage, in situ reporter) PMID:15338614
- sre-52: (Nematoda Life Stage, in situ reporter) PMID:15338614
- sre-53: (Nematoda Life Stage, in situ reporter) PMID:15338614
- sre-6: (Nematoda Life Stage, in situ reporter) PMID:15338614
- sre-7: (Nematoda Life Stage, in situ reporter) PMID:15338614
- srg-33: (Nematoda Life Stage, in situ reporter) PMID:15338614
- srg-39: (Nematoda Life Stage, in situ reporter) PMID:29293491
- srg-7: (Nematoda Life Stage, in situ reporter) PMID:15338614
- srg-8: (Nematoda Life Stage, in situ reporter) PMID:15338614
- srg-9: (Nematoda Life Stage, in situ reporter) PMID:15338614
- srh-11: (Nematoda Life Stage, in situ reporter) PMID:15338614
- srh-147: (Nematoda Life Stage, in situ reporter) PMID:15338614
- srh-15: (Nematoda Life Stage, in situ reporter) PMID:15338614
- srh-2: (Nematoda Life Stage, immunohistochemistry) PMID:8993341
- srh-241: (Nematoda Life Stage, in situ reporter) PMID:29293491
- srh-7: (Nematoda Life Stage, in situ reporter) PMID:29293491
- sri-25: (Nematoda Life Stage, in situ reporter) PMID:15338614
- sri-27: (Nematoda Life Stage, in situ reporter) PMID:15338614
- sri-34: (Nematoda Life Stage, in situ reporter) PMID:15338614
- sri-62: (Nematoda Life Stage, in situ reporter) PMID:29293491
- srj-13: (Nematoda Life Stage, in situ reporter) PMID:29293491
- srj-23: (Nematoda Life Stage, in situ reporter) PMID:29293491
- srj-24: (Nematoda Life Stage, in situ reporter) PMID:15338614
- srj-57 (Serpentine Receptor, class J): (Nematoda Life Stage, in situ reporter) PMID:15338614
- srm-3: (Nematoda Life Stage, in situ reporter) PMID:29293491
- srm-6 (G_PROTEIN_RECEP_F1_2 domain-containing protein;Serpentine Receptor, class M): (Nematoda Life Stage, in situ reporter) PMID:29293491
- srp-2: (Nematoda Life Stage, in situ reporter) PMID:14739286
- srp-3: (Nematoda Life Stage, in situ reporter) PMID:16584183
- srp-6: (Nematoda Life Stage, in situ reporter) PMID:17889653
- srp-9: (Nematoda Life Stage, in situ reporter) PMID:15338614
- srpa-68: (Nematoda Life Stage, in situ reporter) PMID:15338614
- srr-2: (Nematoda Life Stage, in situ reporter) PMID:29293491
- srr-6: (Nematoda Life Stage, in situ reporter) PMID:15338614
- srt-20: (Nematoda Life Stage, in situ reporter) PMID:15338614
- srt-26: (Nematoda Life Stage, in situ reporter) PMID:15338614
- srt-27: (Nematoda Life Stage, in situ reporter) PMID:15338614
- srt-29: (Nematoda Life Stage, in situ reporter) PMID:15338614
- srt-36: (Nematoda Life Stage, in situ reporter) PMID:15338614
- srt-38: (Nematoda Life Stage, in situ reporter) PMID:15338614
- srt-65: (Nematoda Life Stage, in situ reporter) PMID:15338614
- srt-68: (Nematoda Life Stage, in situ reporter) PMID:15338614
- srt-8: (Nematoda Life Stage, in situ reporter) PMID:15338614
- sru-17: (Nematoda Life Stage, in situ reporter) PMID:15338614
- sru-31: (Nematoda Life Stage, in situ reporter) PMID:15338614
- sru-38: (Nematoda Life Stage, in situ reporter) PMID:15338614
- sru-48: (Nematoda Life Stage, in situ reporter) PMID:29293491
- srv-1 (Serpentine receptor class V-1): (Nematoda Life Stage, in situ reporter) PMID:29293491; (Nematoda Life Stage, in situ reporter) PMID:15338614
- srw-138: (Nematoda Life Stage, in situ reporter) PMID:15338614
- srx-10: (Nematoda Life Stage, in situ reporter) PMID:29293491
- srx-102: (Nematoda Life Stage, in situ reporter) PMID:15338614
- srx-108: (Nematoda Life Stage, in situ reporter) PMID:15338614
- srx-41: (Nematoda Life Stage, in situ reporter) PMID:17244357
- srx-47: (Nematoda Life Stage, in situ reporter) PMID:15338614
- srx-9 (7TM GPCR serpentine receptor class x (Srx) domain-containing protein): (Nematoda Life Stage, in situ reporter) PMID:15338614
- srxa-14 (G-protein coupled receptors family 1 profile domain-containing protein): (Nematoda Life Stage, in situ reporter) PMID:29293491; (Nematoda Life Stage, in situ reporter) PMID:15338614
- srxa-15: (Nematoda Life Stage, in situ reporter) PMID:15338614
- srxa-3: (Nematoda Life Stage, in situ reporter) PMID:15338614
- srxa-6: (Nematoda Life Stage, in situ reporter) PMID:15338614
- srxa-7: (Nematoda Life Stage, in situ reporter) PMID:15338614
- srz-1: (Nematoda Life Stage, in situ reporter) PMID:29293491
- srz-13: (Nematoda Life Stage, in situ reporter) PMID:15338614
- srz-16: (Nematoda Life Stage, in situ reporter) PMID:15338614
- srz-27: (Nematoda Life Stage, in situ reporter) PMID:15338614
- srz-45 (pseudo): (Nematoda Life Stage, in situ reporter) PMID:15338614
- srz-54: (Nematoda Life Stage, in situ reporter) PMID:29293491
- srz-74 (Serpentine Receptor, class Z): (Nematoda Life Stage, in situ reporter) PMID:15338614
- srz-94: (Nematoda Life Stage, in situ reporter) PMID:15338614
- srz-99: (Nematoda Life Stage, in situ reporter) PMID:15338614
- ssb-1: (Nematoda Life Stage, in situ reporter) PMID:15338614
- ssup-72: (Nematoda Life Stage, in situ reporter) PMID:26588990
- sta-1: (Nematoda Life Stage, immunohistochemistry) PMID:16873887; (Nematoda Life Stage, in situ reporter) PMID:17244357; 1 more
- sta-2: (Nematoda Life Stage, in situ reporter) PMID:21575913
- stc-1: (Nematoda Life Stage, in situ reporter) PMID:15338614
- stdh-1: (Nematoda Life Stage, in situ reporter) PMID:23312285; (Nematoda Life Stage, in situ reporter) PMID:15338614
- sti-1: (Nematoda Life Stage, in situ reporter) PMID:15338614; (Nematoda Life Stage, in situ reporter) PMID:19467242; 1 more
- stim-1: (Nematoda Life Stage, in situ reporter) PMID:16966474
- stl-1: (Nematoda Life Stage, in situ reporter) PMID:24385935
- str-108: (Nematoda Life Stage, in situ reporter) PMID:15338614
- str-115: (Nematoda Life Stage, in situ reporter) PMID:15338614
- str-143: (Nematoda Life Stage, in situ reporter) PMID:29293491
- str-158: (Nematoda Life Stage, in situ reporter) PMID:15338614
- str-163: (Nematoda Life Stage, in situ reporter) PMID:15338614
- str-236: (Nematoda Life Stage, in situ reporter) PMID:29293491
- str-247: (Nematoda Life Stage, in situ reporter) PMID:29293491
- sucg-1: (Nematoda Life Stage, in situ reporter) PMID:15338614
- sulp-1: (Nematoda Life Stage, in situ reporter) PMID:15814591
- sulp-2: (Nematoda Life Stage, in situ reporter) PMID:15814591
- sulp-6: (Nematoda Life Stage, in situ reporter) PMID:15814591
- sulp-7: (Nematoda Life Stage, in situ reporter) PMID:15814591
- sulp-8: (Nematoda Life Stage, in situ reporter) PMID:15814591
- sumv-1 (Protein sumv-1): (Nematoda Life Stage, in situ reporter) PMID:24882710
- sup-12: (Nematoda Life Stage, in situ reporter) PMID:15338614
- sup-21: (L4 larva Ce, in situ reporter) PMID:27560950; (adult Ce, in situ reporter) PMID:27560950
- sup-24: (L4 larva Ce, in situ reporter) PMID:27560950; (adult Ce, in situ reporter) PMID:27560950
- sup-28: (adult Ce, in situ reporter) PMID:27560950; (L4 larva Ce, in situ reporter) PMID:27560950
- sup-29: (L4 larva Ce, in situ reporter) PMID:27560950
- sup-33: (L4 larva Ce, in situ reporter) PMID:27560950
- sup-34: (adult Ce, in situ reporter) PMID:27560950; (L4 larva Ce, in situ reporter) PMID:27560950
- sup-35: (Nematoda Life Stage, in situ reporter) PMID:17244357
- sup-5: (L4 larva Ce, in situ reporter) PMID:27560950
- sup-7: (L4 larva Ce, in situ reporter) PMID:27560950
- sur-6: (Nematoda Life Stage, in situ reporter) PMID:15338614
- suro-1: (Nematoda Life Stage, in situ reporter) PMID:21094156
